Disease: Perry syndrome
Species: Mus musculus
Database: Rat Genome Database disease ontology annotations
Description: A syndrome characterized by parkinsonism, hypoventilation, depression, and weight loss and that has material basis in heterozygous mutation in the DCTN1 gene on chromosome 2p13.
Identifier: DOID:0060486
Synonyms: parkinsonism with alveolar hypoventilation and mental depression
Parent terms: is a autosomal dominant disease; is a Parkinsonism; is a syndrome; is a Hypoventilation
Evidence codes: IAGP association of genotype and phenotype; ISO sequence orthology

Genes annotated directly (2):
- Dctn1 (dynactin 1): IAGP from MouseDO; ISO from CTD; ISO from OMIM; 4 more
- Tardbp (TAR DNA binding protein): ISO PMID:28789478
